Organism: Homo sapiens
Source: Human Phenotype Ontology gene annotations

Genes with this phenotype in their diseases (68):
- TTPA (alpha tocopherol transfer protein): familial isolated deficiency of vitamin E (OMIM:277460, 1/1); Ataxia with vitamin E deficiency (ORPHA:96, frequent)
- SQSTM1 (sequestosome 1): neurodegeneration with ataxia, dystonia, and gaze palsy, childhood-onset (OMIM:617145)
- AASS (aminoadipate-semialdehyde synthase): hyperlysinemia (OMIM:238700, 1/2)
- ATXN2 (ataxin 2): spinocerebellar ataxia type 2 (OMIM:183090)
- GRID2 (glutamate ionotropic receptor delta type subunit 2): autosomal recessive spinocerebellar ataxia 18 (OMIM:616204, 3/3)
- VLDLR (very low density lipoprotein receptor): cerebellar ataxia, impaired intellectual development, and dysequilibrium syndrome 1 (OMIM:224050)
- SLC5A6 (solute carrier family 5 member 6): peripheral motor neuropathy, childhood-onset, biotin-responsive (OMIM:619903, 1/5)
- SLC9A1 (solute carrier family 9 member A1): Lichtenstein-Knorr syndrome (OMIM:616291, 3/3)
- RFC1 (replication factor C subunit 1): Cerebellar ataxia with neuropathy and bilateral vestibular areflexia syndrome (ORPHA:504476, frequent)
- CLN5 (CLN5 lysosomal BMP synthase): neuronal ceroid lipofuscinosis 5 (OMIM:256731, occasional)
- MYORG (myogenesis regulating glycosidase): basal ganglia calcification, idiopathic, 1 (OMIM:213600)
- NFASC (neurofascin): neurodevelopmental disorder with central and peripheral motor dysfunction (OMIM:618356)
- CARS1 (cysteinyl-tRNA synthetase 1): microcephaly, developmental delay, and brittle hair syndrome (OMIM:618891, 1/4)
- FA2H (fatty acid 2-hydroxylase): Autosomal recessive spastic paraplegia type 35 (ORPHA:171629, frequent); hereditary spastic paraplegia 35 (OMIM:612319)
- SLC18A2 (solute carrier family 18 member A2): Brain dopamine-serotonin vesicular transport disease (ORPHA:352649, very frequent); brain dopamine-serotonin vesicular transport disease (OMIM:618049, 1/1)
- GRM1 (glutamate metabotropic receptor 1): spinocerebellar ataxia 44 (OMIM:617691, 2/2); autosomal recessive spinocerebellar ataxia 13 (OMIM:614831, 10/10); Autosomal recessive congenital cerebellar ataxia due to MGLUR1 deficiency (ORPHA:324262, frequent)
- SPG21 (SPG21 abhydrolase domain containing, maspardin): mast syndrome (OMIM:248900)
- ATXN7 (ataxin 7): Spinocerebellar ataxia type 7 (ORPHA:94147, frequent)
- PPP2R2B (protein phosphatase 2 regulatory subunit Bbeta): spinocerebellar ataxia type 12 (OMIM:604326)
- MSTO1 (misato mitochondrial distribution and morphology regulator 1): mitochondrial myopathy-cerebellar ataxia-pigmentary retinopathy syndrome (OMIM:617675); Mitochondrial myopathy-cerebellar ataxia-pigmentary retinopathy syndrome (ORPHA:502423, frequent)
- ATXN10 (ataxin 10): Spinocerebellar ataxia type 10 (ORPHA:98761, frequent); spinocerebellar ataxia type 10 (OMIM:603516)
- CAPRIN1 (cell cycle associated protein 1): neurodegeneration, childhood-onset, with cerebellar ataxia and cognitive decline (OMIM:620636, 1/2)
- XRCC4 (X-ray repair cross complementing 4): short stature, microcephaly, and endocrine dysfunction (OMIM:616541)
- FMR1 (fragile X messenger ribonucleoprotein 1): fragile X-associated tremor/ataxia syndrome (OMIM:300623)
- LMNB1 (lamin B1): Adult-onset autosomal dominant leukodystrophy (ORPHA:99027, occasional)
- PDE8B (phosphodiesterase 8B): Autosomal dominant striatal neurodegeneration (ORPHA:228169, very frequent); autosomal dominant striatal neurodegeneration type 1 (OMIM:609161, 7/7)
- AFG3L2 (AFG3 like matrix AAA peptidase subunit 2): spastic ataxia 5 (OMIM:614487, 1/1); Early-onset spastic ataxia-myoclonic epilepsy-neuropathy syndrome (ORPHA:313772, frequent)
- NAA60 (N-alpha-acetyltransferase 60, NatF catalytic subunit): basal ganglia calcification, idiopathic, 1 (OMIM:213600)
- TUBA4A (tubulin alpha 4a): spastic ataxia 11, autosomal dominant (OMIM:621226, 7/8)
- PDGFB (platelet derived growth factor subunit B): basal ganglia calcification, idiopathic, 1 (OMIM:213600)
- TTC19 (tetratricopeptide repeat domain 19): mitochondrial complex III deficiency nuclear type 2 (OMIM:615157)
- ITPR1 (inositol 1,4,5-trisphosphate receptor type 1): Spinocerebellar ataxia type 29 (ORPHA:208513, frequent); spinocerebellar ataxia type 29 (OMIM:117360, 1/10)
- POLG (DNA polymerase gamma, catalytic subunit): Spinocerebellar ataxia with epilepsy (ORPHA:254881, frequent)
- TSPOAP1 (TSPO associated protein 1): dystonia 22, juvenile-onset (OMIM:620453, 1/3)
- POLR3B (RNA polymerase III subunit B): leukodystrophy, hypomyelinating, 8, with or without oligodontia and/or hypogonadotropic hypogonadism (OMIM:614381, 4/4)
- POU3F4 (POU class 3 homeobox 4): Xq21 microdeletion syndrome (ORPHA:1435, occasional)
- FXN (frataxin): Friedreich ataxia (ORPHA:95, occasional)
- SLC25A15 (solute carrier family 25 member 15): ornithine translocase deficiency (OMIM:238970, 1/2)
- GJB1 (gap junction protein beta 1): X-linked progressive cerebellar ataxia (ORPHA:1175, frequent)
- PDGFRB (platelet derived growth factor receptor beta): basal ganglia calcification, idiopathic, 1 (OMIM:213600)
- CAV1 (caveolin 1): partial lipodystrophy, congenital cataracts, and neurodegeneration syndrome (OMIM:606721, 2/3)
- PLA2G6 (phospholipase A2 group VI): neurodegeneration with brain iron accumulation 2B (OMIM:610217)
- ABCB7 (ATP binding cassette subfamily B member 7): X-linked sideroblastic anemia and spinocerebellar ataxia (ORPHA:2802, occasional); X-linked sideroblastic anemia with ataxia (OMIM:301310, 4/4)
- ELOVL4 (ELOVL fatty acid elongase 4): spinocerebellar ataxia type 34 (OMIM:133190); Spinocerebellar ataxia type 34 (ORPHA:1955, very frequent)
- CCDC88C (coiled-coil and HOOK domain protein 88C): spinocerebellar ataxia type 40 (OMIM:616053, 1/2); Spinocerebellar ataxia type 40 (ORPHA:423275, frequent)
- XRCC1 (X-ray repair cross complementing 1): spinocerebellar ataxia, autosomal recessive 26 (OMIM:617633, 1/1)
- ATN1 (atrophin 1): Dentatorubral pallidoluysian atrophy (ORPHA:101, frequent)
- GGT1 (gamma-glutamyltransferase 1): gamma-glutamyl transpeptidase deficiency (OMIM:231950, 1/2)
- SAMD9L (sterile alpha motif domain containing 9 like): spinocerebellar ataxia 49 (OMIM:619806, 1/9)
- PRDM13 (PR/SET domain 13): cerebellar dysfunction, impaired intellectual development, and hypogonadotropic hypogonadism (OMIM:619761, 3/3)
- JAM2 (junctional adhesion molecule 2): basal ganglia calcification, idiopathic, 1 (OMIM:213600)
- WDR81 (WD repeat domain 81): cerebellar ataxia, impaired intellectual development, and dysequilibrium syndrome 2 (OMIM:610185)
- SPTBN2 (spectrin beta, non-erythrocytic 2): Spectrin-associated autosomal recessive cerebellar ataxia (ORPHA:352403, frequent); spinocerebellar ataxia type 5 (OMIM:600224, 1/1); autosomal recessive spinocerebellar ataxia 14 (OMIM:615386, 3/3)
- SPG7 (SPG7 matrix AAA peptidase subunit, paraplegin): hereditary spastic paraplegia 7 (OMIM:607259, 16/35)
- SLC9A6 (solute carrier family 9 member A6): X-linked female-restricted neurodegenerative disorder with Parkinsonism and cognitive impairment (OMIM:301142, 1/1)
- CTSA (cathepsin A): brain small vessel disease 6 with leukoencephalopathy (OMIM:621394, 1/1)
- KCNJ10 (potassium inwardly rectifying channel subfamily J member 10): EAST syndrome (OMIM:612780)
- ATXN1 (ataxin 1): Spinocerebellar ataxia type 1 (ORPHA:98755, occasional); spinocerebellar ataxia type 1 (OMIM:164400)
- DAB1 (DAB adaptor protein 1): Spinocerebellar ataxia type 37 (ORPHA:363710, frequent)
- TUBB4A (tubulin beta 4A class IVa): Primary dystonia, DYT4 type (ORPHA:98805, occasional)
- SLC20A2 (solute carrier family 20 member 2): basal ganglia calcification, idiopathic, 1 (OMIM:213600)
- MAU2 (MAU2 sister chromatid cohesion factor): Cornelia de Lange syndrome 7 (OMIM:621570, 1/1)
- SLC30A10 (solute carrier family 30 member 10): Cirrhosis-dystonia-polycythemia-hypermanganesemia syndrome (ORPHA:309854, frequent)
- ATM (ATM serine/threonine kinase): ataxia telangiectasia (OMIM:208900, 1/2)
- MRE11 (MRE11 double strand break repair nuclease): Ataxia-telangiectasia-like disorder (ORPHA:251347, occasional); ataxia-telangiectasia-like disorder 1 (OMIM:604391)
- XPR1 (xenotropic and polytropic retrovirus receptor 1): basal ganglia calcification, idiopathic, 1 (OMIM:213600)
- GCH1 (GTP cyclohydrolase 1): dystonia 5 (OMIM:128230, 2/4)
- PNPLA6 (patatin like domain 6, lysophospholipase): Boucher-Neuhauser syndrome (OMIM:215470, 1/1)

Genes in whose patients this phenotype was looked for and not seen (1):
- RTN2 (reticulon 2): hereditary spastic paraplegia 12 (OMIM:604805, 0/3)

Phenotype: Dysdiadochokinesis
A type of ataxia characterized by the impairment of the ability to perform rapidly alternating movements, such as pronating and supinating his or her hand on the dorsum of the other hand as rapidly as possible.
Identifier: HP:0002075
Synonyms: Difficulty performing quick and alternating movements; Dysdiadochokinesia
Parent terms: is a Ataxia
